Phenotype: abnormal cell wall morphology during vegetative growth
Species: Schizosaccharomyces pombe
Database: PomBase single-locus phenotype annotations
Description: A physical cellular phenotype observed in the vegetative growth phase of the life cycle in which the size, shape, or structure of the fungal-type cell wall is abnormal.
Identifier: FYPO:0000351
Parent terms: is a abnormal cell wall during vegetative growth; is a abnormal cell wall morphology
Child terms with annotated genes: delaminated cell wall during vegetative growth (1); irregular cell wall during vegetative growth (7); cell wall invagination into cytoplasm (1); abnormal cell wall thickness during vegetative growth (21)

Genes whose perturbation gives this phenotype (2):
- pxl1 (paxillin-like protein Pxl1): pxl1N-ppb1 (fusion_or_chimera, Not assayed or wild type, microscopy) PMID:30332655
- rgf2 (RhoGEF for Rho1 Rgf2): rgf2+ (wild_type, Overexpression, microscopy) PMID:19189958

Further genes annotated to more specific terms (24):
ogm4 bgs3 rga2 gar2 rgf1 exg2 gls1 wsc1 sbg1 rho1 rga1 kin1 clc1 orb6 pck2 ags1 ckb1 pmk1 gms1 act1 bgs4 ogm1 yam8 ghs2
